MP_ABNORMAL_FOURTH_VENTRICLE_MORPHOLOGY
Mus musculus, MSigDB 2026.2.Mm, Mammalian Phenotype Ontology

any structural anomaly of the irregularly shaped cavity in the rhombencephalon, between the medulla oblongata, the pons, and the isthmus in front, and the cerebellum behind; it is continuous with the central canal of the cord below and with the cerebral aqueduct above, and through its lateral and median apertures it communicates with the subarachnoid space

Exact source: MP:0000828

Members (25):
Adamts3, Apaf1, Col18a1, Cp, Fgfr2, Foxc1, Gdf7, Gsx2, Kdm2b, L1cam, Lats2, Mks1, Msx1, Myh10, Nek1, Npas3, Opa1, Phox2b, Pole4, Rb1, Sh3pxd2a, Tead1, Tmem67, Uchl5, Zfp423
